Phenotype: Inferior oblique muscle overaction
Species: Homo sapiens
Database: Human Phenotype Ontology gene annotations
Description: A common ocular motility disorder characterized by vertical incomitance of the eyes in lateral gaze. In primary inferior oblique muscle overaction, an upshoot of the adducting eye occurs when gaze is directed into the field of action of the inferior oblique muscle, producing a greater upward excursion of the adducted eye than of the abducted eye.
Identifier: HP:0025599
Parent terms: is a Abnormal inferior oblique muscle physiology

Genes with this phenotype in their diseases (1):
- FBN1 (fibrillin 1): Marfan syndrome (OMIM:154700, 3/573)
